# F box and wd domain proteins (FBXW)

Organism: Drosophila melanogaster
Source: FlyBase gene groups

Members (3):
- ago (archipelago)
- Fbw5 (F-box and WD repeat domain containing 5)
- slmb (supernumerary limbs)

Identifier: FBgg0000093
Parent terms: subgroup of F box proteins (FBOX)
